# PIK3CB

Organism: Homo sapiens
Source: miEAA, NPInter mature

microRNAs (25):
hsa-miR-202-3p, hsa-miR-92a-1-5p, hsa-miR-181b-5p, hsa-miR-19b-1-5p, hsa-miR-19a-3p, hsa-miR-181c-3p, hsa-miR-29a-3p, hsa-miR-363-3p, hsa-miR-543, hsa-miR-29c-3p, hsa-miR-1287-5p, hsa-miR-29b-2-5p, hsa-miR-199b-3p, hsa-miR-433-3p, hsa-miR-384, hsa-miR-92b-3p, hsa-miR-25-3p, hsa-miR-4262, hsa-miR-367-3p, hsa-miR-212-3p, hsa-miR-181d-5p, hsa-miR-32-3p, hsa-miR-199a-3p, hsa-miR-3129-5p, hsa-miR-181a-3p
